Gene list: VPS1
Species: Saccharomyces cerevisiae
Database: YeastEnrichr library PPI Hubs BioGRID 2018
Set type: interaction partners of the named gene

Genes (86):
GCN5, MSH6, SLA1, ATG8, BRE5, SEC13, SNF6, SNF5, LAS1, ATG13, REB1, YAK1, RTC1, ARP5, HHT1, HSP104, UBC, SPT15, SAM50, SWI1, MOT1, TAF1, ABF2, ARP7, STH1,
HTA2, VPS34, PMP1, RPL40A, CBC2, VAM3, RVS167, ATG27, ATG23, ATG36, PHO85, ATG2, HMO1, NHP6B, PEX19, ACT1, LTE1, RSC3, CHD1, ATG18, TAF12, RFX1, CHC1, RAD16, ATG9,
VPS33, HTB2, INP1, DSN1, DHH1, CDH1, SSB2, HHT2, NHP10, ATG1, MIC60, RPN11, CEG1, VPS15, VPS24, RFA1, YTA7, SBP1, SNF8, ATG14, PHO4, HTB1, ATG11, RPN10, VPS36,
ESP1, SEC24, RPD3, IES3, SSC1, IOC3, SPB4, ISW1, ATG29, BEM1, VPS30
